Structure: larval thoracic lateral multidendritic neuron ldaB
Species: Drosophila melanogaster
Database: Alliance of Genome Resources curated wild-type expression
Description: Second most ventral multidendritic neuron of the larval thoracic lateral cluster.
Identifier: FBbt:00002032
Parent terms: is a larval multidendritic class III neuron; is a larval thoracic lateral multidendritic neuron

Genes expressed here (3):
- ct (cut): (embryonic stage 16, immunohistochemistry) PMID:12654247
- smid (smallminded): (third instar larval stage, in situ reporter) PMID:22764047; (second instar larval stage, in situ reporter) PMID:22764047
- sn (singed): (third instar larval stage, in situ reporter) PMID:22764047; (second instar larval stage, in situ reporter) PMID:22764047
